# nuclear envelope organization (GO:0006998)

Organism: Danio rerio
Source: FishEnrichr library GO Biological Process 2018
Set type: genes annotated to a Gene Ontology biological process

Genes (12):
- ubxn2a (UBX domain protein 2A)
- ctdnep1a (CTD nuclear envelope phosphatase 1a)
- chmp7 (charged multivesicular body protein 7)
- spast (spastin)
- ctdnep1b (CTD nuclear envelope phosphatase 1b)
- si:dkey-92f12
- sun1b (Sad1 and UNC84 domain containing 1b)
- chmp4ba (charged multivesicular body protein 4Ba)
- nsfl1c (NSFL1 (p97) cofactor (p47))
- sun1a (Sad1 and UNC84 domain containing 1a)
- lemd3 (LEM domain containing 3)
- chmp2a (charged multivesicular body protein 2A)
